Gene set: CD4+ T Cell Undefined Mouse
Species: Mus musculus
Database: Enrichr library CellMarker 2024
Set type: marker genes of a cell type
Resource: http://bio-bigdata.hrbmu.edu.cn/CellMarker/

Genes (9):
- Cd40lg (CD40 ligand)
- Ctla4 (cytotoxic T-lymphocyte-associated protein 4)
- Il2ra (interleukin 2 receptor, alpha chain)
- Il7r (interleukin 7 receptor)
- Lag3 (lymphocyte-activation gene 3)
- Pdcd1 (programmed cell death 1)
- S100a11 (S100 calcium binding protein A11)
- Tnfrsf4 (tumor necrosis factor receptor superfamily, member 4)
- Tnfsf8 (tumor necrosis factor (ligand) superfamily, member 8)
